Retinal thinning
Homo sapiens, DisGeNET, all sources

UMLS: C3549703
Class: Finding

Score 0.1 to 0.3 (11):
ABCA4, ALDH3A2, COL2A1, HLA-A, PRPH2, ELOVL4, PROM1, CNGB3, POMGNT1, CFAP418, LAMA1
